# Irf7 (interferon regulatory factor 7)

Organism: Mus musculus
Source: RegNetwork

Targets (107):
- 2410137M14Rik (RIKEN cDNA 2410137M14 gene)
- B2m (beta-2 microglobulin)
- Bst2 (bone marrow stromal cell antigen 2)
- Ccl5 (C-C motif chemokine ligand 5)
- Cd44 (CD44 antigen)
- Cd80 (CD80 antigen)
- Chuk (conserved helix-loop-helix ubiquitous kinase)
- Cmpk2 (cytidine/uridine monophosphate kinase 2)
- Cxcl10 (C-X-C motif chemokine ligand 10)
- Cysltr2 (cysteinyl leukotriene receptor 2)
- Ddx60 (DExD/H box helicase 60)
- Dhx58 (DExH-box helicase 58)
- Eif4ebp1 (eukaryotic translation initiation factor 4E binding protein 1)
- Emx1 (empty spiracles homeobox 1)
- Fcgr1 (Fc receptor, IgG, high affinity I)
- Gbp2b (guanylate binding protein 2b)
- Gbp3 (guanylate binding protein 3)
- Gbp4 (guanylate binding protein 4)
- H2-Aa (histocompatibility 2, class II antigen A, alpha)
- H2-K1 (histocompatibility 2, K1, K region)
- H2-M1 (histocompatibility 2, M region locus 1)
- H2-M10.1 (histocompatibility 2, M region locus 10.1)
- H2-M10.3 (histocompatibility 2, M region locus 10.3)
- H2-M10.5 (histocompatibility 2, M region locus 10.5)
- H2-M10.6 (histocompatibility 2, M region locus 10.6)
- H2-M11 (histocompatibility 2, M region locus 11)
- H2-M3 (histocompatibility 2, M region locus 3)
- H2-M9 (histocompatibility 2, M region locus 9)
- H2-Q1 (histocompatibility 2, Q region locus 1)
- H2-Q4 (histocompatibility 2, Q region locus 4)
- Hoxb8 (homeobox B8)
- Icam1 (intercellular adhesion molecule 1)
- Ifi35 (interferon-induced protein 35)
- Ifi44 (interferon-induced protein 44)
- Ifih1 (interferon induced with helicase C domain 1)
- Ifit1 (interferon-induced protein with tetratricopeptide repeats 1)
- Ifit2 (interferon-induced protein with tetratricopeptide repeats 2)
- Ifit3 (interferon-induced protein with tetratricopeptide repeats 3)
- Ifna1 (interferon alpha 1)
- Ifna11 (interferon alpha 11)
- Ifna12 (interferon alpha 12)
- Ifna13 (interferon alpha 13)
- Ifna14 (interferon alpha 14)
- Ifna15 (interferon alpha 15)
- Ifna2 (interferon alpha 2)
- Ifna4 (interferon alpha 4)
- Ifna5 (interferon alpha 5)
- Ifna6 (interferon alpha 6)
- Ifna7 (interferon alpha 7)
- Ifna9 (interferon alpha 9)
- Ifnab (interferon alpha B)
- Ifnb1 (interferon beta 1, fibroblast)
- Igtp (interferon gamma induced GTPase)
- Iigp1 (interferon inducible GTPase 1)
- Ikbkb (inhibitor of kappaB kinase beta)
- Ikbke (inhibitor of kappaB kinase epsilon)
- Ikbkg (inhibitor of kappaB kinase gamma)
- Irak1 (interleukin-1 receptor-associated kinase 1)
- Irak4 (interleukin-1 receptor-associated kinase 4)
- Irf1 (interferon regulatory factor 1)
- Irf2 (interferon regulatory factor 2)
- Irf4 (interferon regulatory factor 4)
- Irf5 (interferon regulatory factor 5)
- Irf6 (interferon regulatory factor 6)
- Irf8 (interferon regulatory factor 8)
- Irf9 (interferon regulatory factor 9)
- Irgm1 (immunity-related GTPase family M member 1)
- Isg15 (ISG15 ubiquitin-like modifier)
- Kat2b (K(lysine) acetyltransferase 2B)
- Lgals3bp (lectin, galactoside-binding, soluble, 3 binding protein)
- Mavs (mitochondrial antiviral signaling protein)
- Mt2 (metallothionein 2)
- Myd88 (myeloid differentiation primary response gene 88)
- Oas1d (2'-5' oligoadenylate synthetase 1D)
- Oas1e (2'-5' oligoadenylate synthetase 1E)
- Oas1f (2'-5' oligoadenylate synthetase 1F)
- Oas1h (2'-5' oligoadenylate synthetase 1H)
- Oas3 (2'-5' oligoadenylate synthetase 3)
- Oasl1 (2'-5' oligoadenylate synthetase-like 1)
- Oasl2 (2'-5' oligoadenylate synthetase-like 2)
- Parp12 (poly (ADP-ribose) polymerase family, member 12)
- Parp14 (poly (ADP-ribose) polymerase family, member 14)
- Phf11d (PHD finger protein 11D)
- Pml (promyelocytic leukemia)
- Rsad2 (radical S-adenosyl methionine domain containing 2)
- Rtp4 (receptor transporter protein 4)
- Sike1 (suppressor of IKBKE 1)
- Spp1 (secreted phosphoprotein 1)
- Stat1 (signal transducer and activator of transcription 1)
- Tank (TRAF family member-associated Nf-kappa B activator)
- Tap1 (transporter 1, ATP-binding cassette, sub-family B (MDR/TAP))
- Tbk1 (TANK-binding kinase 1)
- Ticam1 (TIR domain containing adaptor molecule 1)
- Tlr3 (toll-like receptor 3)
- Tlr7 (toll-like receptor 7)
- Tlr9 (toll-like receptor 9)
- Tmbim6 (transmembrane BAX inhibitor motif containing 6)
- Tnf (tumor necrosis factor)
- Traf3 (TNF receptor-associated factor 3)
- Traf6 (TNF receptor-associated factor 6)
- Trim30a (tripartite motif-containing 30A)
- Uba7 (ubiquitin-like modifier activating enzyme 7)
- Ube2n (ubiquitin-conjugating enzyme E2N)
- Usp18 (ubiquitin specific peptidase 18)
- Vcam1 (vascular cell adhesion molecule 1)
- Xaf1 (XIAP associated factor 1)
- Zbp1 (Z-DNA binding protein 1)
